Organism: Mus musculus
Source: Mouse Genome Informatics, Mammalian Phenotype annotations of single-gene genotypes

Genes whose perturbation gives this phenotype (1):
- Egfr (epidermal growth factor receptor): Egfr<wa2>/Egfr<wa2> PMID:25997932

Further genes annotated to more specific terms (31):
- Abcc9 (ATP-binding cassette, sub-family C member 9)
- Adamts19 (ADAM metallopeptidase with thrombospondin type 1 motif 19)
- Arsb (arylsulfatase B)
- Cited2 (Cbp/p300-interacting transactivator, with Glu/Asp-rich carboxy-terminal domain, 2)
- Cplane1 (ciliogenesis and planar polarity effector 1)
- Ctsl (cathepsin L)
- Epha3 (Eph receptor A3)
- Erbb3 (erb-b2 receptor tyrosine kinase 3)
- Fbn1 (fibrillin 1)
- Fgfrl1 (fibroblast growth factor receptor-like 1)
- Galnt1 (polypeptide N-acetylgalactosaminyltransferase 1)
- Gata4 (GATA binding protein 4)
- Gja1 (gap junction protein, alpha 1)
- Hey2 (hairy/enhancer-of-split related with YRPW motif 2)
- Idua (iduronidase, alpha-L)
- Kcnj8 (potassium inwardly-rectifying channel, subfamily J, member 8)
- Klf3 (Kruppel-like transcription factor 3 (basic))
- Lox (lysyl oxidase)
- Lpo (lactoperoxidase)
- Mus81 (MUS81 structure-specific endonuclease subunit)
- Nfatc1 (nuclear factor of activated T cells, cytoplasmic, calcineurin dependent 1)
- Notch1 (notch 1)
- Pcnt (pericentrin (kendrin))
- Plce1 (phospholipase C, epsilon 1)
- Ptcra (pre T cell antigen receptor alpha)
- Rbpj (recombination signal binding protein for immunoglobulin kappa J region)
- Sema3c (sema domain, immunoglobulin domain (Ig), short basic domain, secreted, (semaphorin) 3C)
- Tax1bp1 (Tax1 (human T cell leukemia virus type I) binding protein 1)
- tga
- Tnf (tumor necrosis factor)
- vsd

Phenotype: abnormal heart valve physiology
any functional anomaly of the membranous folds of the heart that prevent reflux of fluid
Identifier: MP:0011926
Synonyms: abnormal cardiac valve physiology
Parent terms: is a abnormal cardiovascular system physiology
Child terms with annotated genes: cardiac valve regurgitation (28); abnormal cardiac valve flow (3); cardiovalvulitis (5)
